epidermolysis bullosa simplex 5C, with pyloric atresia
Homo sapiens, GenCC gene-disease validity submissions

Identifier: MONDO:0012807

Genes (2):
- ITGB4 (integrin subunit beta 4): supportive (autosomal recessive, Orphanet)
- PLEC (plectin): strong (autosomal recessive, Genomics England PanelApp); strong (autosomal recessive, Labcorp Genetics (formerly Invitae)) PMID:15654962 PMID:20301336; supportive (autosomal recessive, Orphanet) PMID:20052759 PMID:20301336
